# nephrotic syndrome type 13

Organism: Rattus norvegicus
Source: Rat Genome Database disease ontology annotations
Evidence codes: ISO sequence orthology

A familial nephrotic syndrome characterized by early onset of steroid-resistant nephrotic syndrome and focal segmental glomerulosclerosis that has material basis in homozygous mutation in the NUP205 gene on chromosome 7q33.

Genes annotated directly (1):
- Nup205 (nucleoporin 205): ISO from OMIM; ISO from ClinVar PMID:25741868

Identifier: DOID:0080381
Synonyms: NPHS13; NUP205-RELATED CONDITION
Parent terms: is a autosomal recessive disease; is a familial nephrotic syndrome
